Disease: tooth and nail syndrome
Species: Caenorhabditis elegans
Database: Alliance of Genome Resources disease annotations
Description: A syndrome that affects the teeth, nails, hair, and/or skin. It is characterized by absence (hypodontia) and/or malformation of certain primary (deciduous) and secondary (permanent) teeth occurring in association with improper development of the nails, particularly the toenails.
Identifier: DOID:6678
Synonyms: dysplasia of nails with hypodontia; ECTD3; ECTODERMAL DYSPLASIA 3, TOOTH/NAIL TYPE; ECTODERMAL DYSPLASIA 3, WITKOP TYPE; hypoplastic enamel-onycholysis-hypohidrosis syndrome; nail dysplasia with hypodontia
Parent terms: is a anodontia; is a syndrome; is a Malformed Nails
Evidence codes: IEA electronic annotation

Associated genes (1):
- vab-15 (Homeobox protein vab-15): implicated via orthology, IEA based on MSX1 (Hsa)
